Organism: Dictyostelium discoideum
Source: Gene Ontology annotations
Aspect: biological process
Evidence codes: IBA biological aspect of ancestor; IEA electronic annotation; IGI genetic interaction; IMP mutant phenotype

Genes annotated directly (14):
- nhe1 (Na-H exchanger): acts upstream of or within, IGI with UniProtKB:P54686 PMID:20668166
- mip1-1 (MEK1 interacting protein 1): acts upstream of or within, IMP PMID:12062087
- limD1 (LIM-type zinc finger-containing protein): acts upstream of or within, IMP PMID:12374734
- icmA-1 (prenylcysteine methyltransferase): acts upstream of or within, IMP PMID:17699599
- icmA-2 (prenylcysteine methyltransferase): acts upstream of or within, IMP PMID:17699599
- myoG (unconventional myosin heavy chain): acts upstream of or within, IMP PMID:20351273
- mip1-2 (MEK1 interacting protein 1): acts upstream of or within, IMP PMID:12062087
- piaA (cytosolic regulator of adenylate cyclase): involved in, IGI with pten PMID:21169559
- tsuA (ULK family protein kinase): acts upstream of or within, IMP PMID:18708585
- pten (3-phosphatidylinositol 3-phosphatase): involved in, IMP PMID:21169559
- DAip1 (WD40 repeat-containing protein): acts upstream of or within, IGI with nhe1 PMID:20668166
- pakA (PAKA subfamily protein kinase): involved in, IGI with pten PMID:21169559
- pkbA (AKT family protein kinase): involved in, IGI with pten PMID:21169559
- DDB_G0270640 (hypothetical protein): involved in, IBA

Genes annotated directly: involved in, IEA (4):
arrF, arrH, arrJ, arrK

Further genes annotated to more specific terms (4):
DDB_G0293498, lis1, nudE, pkaC

GO term: establishment of cell polarity
The specification and formation of anisotropic intracellular organization or cell growth patterns.
Identifier: GO:0030010
Synonyms: cell polarization
Parent terms: is a establishment or maintenance of cell polarity
Child terms with annotated genes: establishment of cell polarity involved in ameboidal cell migration (1); establishment of spindle orientation (3); establishment of cell polarity regulating cell shape (1)
